Organism: Homo sapiens
Source: UniBind robust binding sites (part 10 of 10)
Method: ChIP-seq peaks with a well-placed motif match, within 1000 bases of a transcription start site; from most of the collection's experiments

Genes with a site, most supported first, continued:
LOC105372832, AP001062.3, KRTAP12-3, TSPEAR, ENSG00000289144, SUMO3, SSR4P1, AL133499.1, ENSG00000289448, COL18A1, MIR6815, AJ011931.2, COL6A2, ENSG00000227438, LOC124905166, NF1P6, DUXAP8, XKR3, ENSG00000237835, ENSG00000236325, ENSG00000203416, ENSG00000231004, CECR2, AC007326.2, ENSG00000237347,
ENSG00000260924, ENSG00000289481, AC000068.2, AC000082.1, TBX1, GNB1L, ENSG00000289960, MIR4761, SNORA77B, PRODHLP, SCARF2, SMPD4P1, SLC9A3P2, TMEM191A, SERPIND1, LINC01637, LRRC74B, MIR301B, MIR130B, ENSG00000284630, RNA5SP493, MAPK1, ENSG00000253126, IGLVIV-53, IGLV7-46,
IGLV1-40, ENSG00000253822, IGLV3-22, ENSG00000254240, IGLV3-19, ENSG00000231392, IGLV3-9, ENSG00000289120, IGLV2-8, MIR650, IGLV3-7, IGLC1, GNAZ, RSPH14, ZDHHC8BP, ENSG00000235689, AC253536.3, ENSG00000225098, UPB1, ADORA2A-AS1, LOC124905092, LHFPL7, LOC105372969, IGLL3P, MIR548J,
CRYBA4, ENSG00000277941, AL008638.3, ENSG00000236858, AL020994.1, LOC105372980, TTC28, AC004882.3, HORMAD2, HORMAD2-AS1, RPL36P17, LIF-AS1, ENSG00000248751, ENSG00000249590, SEC14L6, ENSG00000225774, ENSG00000237977, INPP5J, AL096701.3, ENSG00000230866, SLC5A4-AS1, RFPL3S, RNA5SP497, TOM1, AL008635.1,
HMOX1, ENSG00000288777, MB, MTCYBP34, ENSG00000288778, MIR6819, FOXRED2, PVALB, NCF4-AS1, TMPRSS6, ENSG00000226233, LOC100506271, ELFN2, CARD10, AL022315.1, GCAT, GALR3, TMEM184B, DMC1, ENSG00000229598, AL021707.3, AL021707.5, DNAL4, APOBEC3A, APOBEC3F,
APOBEC3G, LOC101927202, ENSG00000280216, MGAT3, MGAT3-AS1, AL035658.1, POLR3H, MEI1, TNFRSF13C, SEPTIN3, WBP2NL, SLC25A5P1, NFAM1, A4GALT, ENSG00000226989, PNPLA5, Z85994.1, RTL6, LINC00229, AL008718.2, SMC1B, RIBC2, BX324167.2, MIR3619, LINC02925,
LINC00898, EPIC1, LOC124905142, NHIP, LOC124905143, AL671710.1, IL17REL, PANX2, AL022328.3, ENSG00000273137, HDAC10, SBF1, ENSG00000273272, RABL2B, RPL23AP82, LINC01986, CHL1, ENSG00000224318, AC090044.1, CRBN, LRRN1, ENSG00000229241, ENSG00000144455, LOC105376944, ENSG00000214041,
ATP2B2-IT1, AC027128.1, ENSG00000225026, TMEM40, ENSG00000223398, LINC00620, CAPN7, ENSG00000270409, ENSG00000279465, ENSG00000290787, AC090946.1, AC090953.2, RPL31P19, ENSG00000214286, ENSG00000272554, ENSG00000272166, ENSG00000271943, ENSG00000272282, CIAO2AP1, RBMS3-AS3, ENSG00000199927, LOC124906377, CNN2P6, GPD1L, FBXL2,
LOC124909362, DCLK3, TRANK1, APRG1, CTDSPL, ITGA9-AS1, DLEC1, XYLB, SCN5A, MIR6822, XIRP1, AC092053.6, CX3CR1, RN7SL411P, RPL14, ENSG00000289169, ENSG00000229072, ENSG00000232354, SEC22C, NKTR, ENSG00000230084, LOC124906232, AC006058.3, ZNF660, ENSG00000236869,
ZNF501, ENSG00000252410, SLC6A20, FLT1P1, PRSS46P, CSPG5, VPS26BP1, CAMP, PLXNB1, SLC25A20, AC137630.4, UBA7, SEMA3F, SEMA3F-AS1, GNAT1, SLC38A3, MIR6872, DOCK3, MIR4787, ENSG00000240959, RBM15B, IQCF1, GPR62, PCBP4, AC097637.3,
ENSG00000242849, TLR9, MIRLET7G, ENSG00000242797, NISCH, NT5DC2, ENSG00000275956, ENSG00000271137, ITIH4, TKT, CACNA2D3, CACNA2D3-AS1, ERC2-IT1, CCDC66, ENSG00000239801, FHIT, KRT8P35, SNTN, ENSG00000241572, PRICKLE2-DT, ADAMTS9-AS1, ADAMTS9-AS2, LINC02040, AC121493.1, ENSG00000240156,
HMGB1P36, RNU6-281P, CCDC137P1, AC112219.2, ENSG00000163602, LOC124909396, PDZRN3, CNTN3, ENSG00000241622, RPS12P6, AC108690.1, AC107302.2, AC017015.2, AC129807.1, LINC00506, MIR4795, EPHA3, RNU6-712P, MTHFD2P1, ENSG00000176243, EPHA6, LOC124909397, CRYBG3, ENSG00000282527, RIOX2,
AC021660.4, ENSG00000285635, AC078828.1, TMEM45A, ZPLD1, ENSG00000241754, ENSG00000239828, MYH15, AC078980.1, ENSG00000244720, TMPRSS7, LOC105374042, RPS10P4, H2BP3, ENSG00000242816, CD80, AC072026.3, ENSG00000229048, LOC105374312, ENSG00000284660, ALDH1L1-AS1, ALDH1L1-AS2, TXNRD3, RCC2P4, MIR7976,
ENSG00000244065, ENSG00000279507, SNORA7B, PLXND1, TMCC1-DT, COL6A6, NUDT16L2P, ENSG00000251614, TMEM108, BFSP2, ENSG00000201827, RNU6-678P, AC010207.1, AC096992.2, ENSG00000214283, SOX14, ENSG00000286396, MRAS, ENSG00000178631, ENSG00000241526, RNF7, ENSG00000285558, LOC105374134, GK5, PAQR9,
PAQR9-AS1, RPS17P10, AGTR1, CPB1, GYG1, AC108751.4, ENSG00000239408, WDR70P1, ENSG00000282502, RNU6-720P, ERICH6, ERICH6-AS1, ENSG00000244668, MED12L, GPR171, P2RY14, ENSG00000289315, RAP2B, ENSG00000238755, ARHGEF26, ARHGEF26-AS1, LOC105374171, ENSG00000242017, ENSG00000227709, ENSG00000239706,
LINC02029, VEPH1, SLC66A1LP, ENSG00000277143, AC080013.3, RNU2-31P, C3orf80, BCHE, WDR49, RPL21P43, AC007849.1, MIR6828, AC026316.2, ENSG00000224611, NLGN1-AS1, ANAPC15P2, AC104640.1, LINC00501, RN7SKP52, LOC124900562, AC026355.2, LOC105374235, ENSG00000240429, PEX5L, PEX5L-AS2,
SOX2, ENSG00000289435, RN7SL703P, AC021055.1, PLA2G10P1, AC092953.2, MAP6D1, AC107294.1, AC107294.3, MIR548AQ, DGKG, LINC02052, FETUB, GPS2P2, LOC101929106, ENSG00000280270, LOC124905594, BCL6-AS1, TPRG1, ENSG00000234076, ENSG00000223117, FGF12-AS1, FGF12-AS2, FGF12-AS3, PLAAT1,
CPN2, ENSG00000271483, RNU6-1101P, AC046143.2, AC090505.2, MIR3137, AC124944.3, SDHAP1, RNU7-18P, ENSG00000289219, RNU6-910P, ENSG00000225770, AC092933.2, LOC105374308, AC128709.3, SDHAP4, AC024560.1, AC024560.5, ENSG00000290937, ZNF876P, PDE6B, SLC49A3, PCGF3-AS1, ENSG00000289983, AC078852.2,
AC147067.1, FGFR3, LETM1, AL645924.1, NOP14, GRK4, MSANTD1, HGFAC, ENSG00000286900, FAM86EP, ENSG00000253917, CRMP1, MRFAP1, MRFAP1L2, LINC02482, MRFAP1L1, CFAP184-OT1, ENSG00000245468, SORCS2, AFAP1, LOC389199, AC097381.2, LINC02517, AC104825.1, AC105345.1,
GPR78, USP17L18, ZNF518B, ENSG00000287154, LINC01097, LINC00504, BST1, FGFBP1, FGFBP2, PROM1, PPARGC1A, ENSG00000289201, LGI2, ENSG00000248452, AC097480.1, AC097480.2, ENSG00000286596, ENSG00000251182, DTHD1, LINC01258, AC021860.1, KLF3, ENSG00000231160, TLR10, AC079921.2,
KLB, MIR5591, ENSG00000224097, RNU7-11P, ENSG00000249019, ENSG00000271278, NSUN7, ENSG00000287182, ENSG00000250906, UCHL1, UCHL1-DT, LINC00682, ATP10D, ENSG00000286294, OCIAD2, SGCB, FIP1L1, ENSG00000282278, LNX1-AS2, LOC100506444, ENSG00000250815, ENSG00000251105, PDGFRA, AC098868.1, ENSG00000273257,
TMEM165, CRACD, MRPL22P1, ENSG00000250384, IGFBP7-AS1, LINC02380, AC013724.1, AC108517.2, RPL17P19, ENSG00000250249, EPHA5, EPHA5-AS1, RNU1-63P, TMPRSS11D, MTND2P41, LOC100422188, AC021146.12, ENSG00000248763, UGT2A3P7, STATH, LOC107986208, ENSG00000248641, PPBPP1, ENSG00000229717, PPEF2,
CXCL9, ENSG00000288888, RPL7P17, CXCL13, ANXA3, BMP2K, BMP2K-DT, PAQR3, ENSG00000249307, LINC00989, PRKG2, SCD5, HPSE, ENSG00000274154, AC021192.1, ENSG00000250546, AC104063.1, RNU6-469P, PTPN13, KLHL8, SPARCL1, DMP1-AS1, IBSP, SPP1, RNU6-818P,
ENSG00000251285, ENSG00000249755, LOC105377329, CCSER1, TSPAN5, ENSG00000260641, ADH1B, MIR8066, PPP3CA-DT, ENSG00000224207, ENSG00000251288, ENSG00000248740, CXXC4, RNU6-351P, RNU6-733P, LEF1, ETNPPL, SEC24B, MCUB, KRT19P3, ZNF969P, ENPEP, LOC105377366, LINC02945, ENSG00000240459,
ENSG00000196656, RNU6-119P, TRAM1L1, ENSG00000223605, LINC02264, MYOZ2, PDE5A, LTV1P1, IL2, ENSG00000251526, PPIAP76, TUBAP10, TMEM248P1, AC097462.3, ENSG00000248394, PCDH10, PCDH10-DT, LINC02172, ENSG00000201533, ENSG00000249661, ENSG00000245112, ENSG00000248924, ENSG00000249741, GUSBP5, ENSG00000240992,
ENSG00000251482, AC080078.1, ENSG00000250980, FHDC1, ENSG00000287642, ENSG00000248208, ENSG00000250910, LOC105377503, GUCY1B1, GRIA2, GASK1B-AS1, ENSG00000248552, FSTL5, TOMM22P4, NAF1, MARCHF1, ENSG00000251162, FAM218A, TRIM61, MSMO1, CPE, TLL1, SPOCK3, AC080188.1, NEK1,
GALNTL6, AC106895.1, HPGD, ENSG00000251584, LOC100419741, MARK2P4, WDR17, ENSG00000289520, RN7SKP136, NEIL3, AC020551.1, ENSG00000289951, TEMN3-AS1, RN7SKP13, AC019193.2, CLDN22, AC074194.1, ENSG00000227765, AC084871.1, ENSG00000289197, LINC01093, LINC02436, SLC25A4, FAM149A, F11,
MTNR1A, ENSG00000272297, TRIML2, LINC02434, ENSG00000278974, ENSG00000250666, AC021087.4, SLC9A3-OT1, ENSG00000225138, TPPP, ENSG00000289088, ZDHHC11B, LOC124906471, ZDHHC11, BRD9, TRIP13, AC122719.3, ENSG00000248949, AC116351.2, SLC12A7, TERT, CLPTM1L, ENSG00000286388, AC091849.2, ENSG00000288549,
MIR4277, AC112176.1, ENSG00000249116, IRX4-DT, AC025187.1, ENSG00000279097, LINC02221, AC034229.1, ENSG00000271980, CMBL, ROPN1L, ENSG00000250600, ENSG00000244361, ENSG00000279450, RPS23P5, NENFP3, ENSG00000250250, AC022113.1, ENSG00000243538, BASP1, H3P20, ENSG00000248766, ENSG00000249359, AC139497.1, PRDM9,
ENSG00000245662, RNU6-909P, CDH6, AC022447.7, ENSG00000251062, LOC124900637, ENSG00000290548, ENSG00000250140, AGXT2, ENSG00000248969, UGT3A2, RANBP3L, RN7SL37P, CPLANE1-AS1, LIFR-AS1, MIR3650, AC010425.1, FYB1, C9, LINC00604, LOC124900196, C7, PRELID3BP5, ENSG00000250711, AC025171.5,
AC093297.1, EMB, AC008808.1, LINC02106, RPS10P12, FST, ENSG00000251368, RNU6-299P, RNA5SP184, ENSG00000251435, RNA5SP185, AC008937.1, RLIG1P1, AC034234.1, ENSG00000251648, ENSG00000269961, LOC124900212, CD180, ENSG00000249238, EEF1B2P2, AC093248.1, LOC101928924, BDP1, ENSG00000285804, PTCD2,
ENSG00000244061, LOC101060067, ARHGEF28, ENSG00000249293, ENSG00000288883, LINC01332, ENSG00000289639, ANKRD31, ANKDD1B, ENSG00000248127, F2RL2, S100Z, HMGB1P35, WDR41, ENSG00000249372, DMGDH, BHMT2, RPL7AP32, LOC124901013, CMYA5, RPL7P24, RPS27AP9, LINC01337, AC008434.1, ENSG00000251001,
ENSG00000248794, ENSG00000251495, ENSG00000205464, ENSG00000249664, RNU6-448P, EDIL3, EDIL3-DT, ENSG00000250705, MIR9-2, MEF2C-AS1, RPS18P7, AC008799.2, NR2F1-AS1, RPL7P18, ENSG00000225165, GPR150, ENSG00000272021, ENSG00000227836, ST8SIA4, ENSG00000289912, SLCO4C1, LINC02115, ENSG00000251026, LOC285638, ENSG00000248867,
AC091917.3, AC091917.2, ENSG00000271849, AC010395.1, NREP-AS1, RNU6-482P, ENSG00000250045, ENSG00000286839, HMGN1P15, LOC105379130, ENSG00000249433, FEM1C, ENSG00000249582, TUBAP15, PRR16, AC109464.2, SLC27A6, MIR4633, ADAMTS19, ENSG00000249421, ENSG00000234758, MEIKIN, ACSL6, PDLIM4, SLC22A5,
MIR3936HG, ENSG00000230612, LEAP2, ATP6V0E1P1, AFF4-DT, ENSG00000250244, CATSPER3, PITX1, AC008406.3, LINC02900, TIFAB, NEUROG1, CXCL14, SLC25A48, AC034206.1, ENSG00000275646, ENSG00000277524, NPY6R, PKD2L2, ENSG00000250159, REEP2, SNORD63B, ENSG00000232174, RNU6-572P, PROB1,
CXXC5-AS1, AC008667.1, LOC124900193, AC008438.2, ZMAT2, ENSG00000278901, PCDHB2, PCDHGB6, PCDHGA10, PCDHGA12, FCHSD1, ENSG00000287726, NDFIP1, ENSG00000230789, LOC105378209, SH3RF2, GRXCR2, PPP2R2B, AC010251.1, JAKMIP2, AC011352.3, SPINK5, SPINK7, AC116312.1, PDGFRB,
ENSG00000250309, SLC36A3, RN7SL177P, HAND1, MIR378H, FAXDC2, HAVCR1, CYFIP2, NIPAL4, ENSG00000285868, ADAM19-AS1, AC025437.4, AC025437.3, AC091979.2, LINC01932, ADRA1B, ENSG00000223908, ENSG00000247699, CCNJL, KRT18P41, KCNMB1, KCNIP1-OT1, ENSG00000253858, TLX3, ENSG00000275038,
SNORA70J, RPL10P8, RPSAP71, UBTD2, LOC105377727, DUSP1, ENSG00000290019, AC008632.1, ENSG00000253428, ENSG00000289085, MSX2, ENSG00000280068, ENSG00000289731, CEP192P1, AC139493.2, ARL10, ENSG00000280139, GPRIN1, HK3, AC146507.3, OR1X5P, AC106795.5, NAXEP1, ENSG00000253698, RN7SL646P,
CCDC86P2, ZFP2, ADAMTS2, ENSG00000253617, ENSG00000290043, ENSG00000250999, SQSTM1, ENSG00000285865, CNOT6, FLT4, BTNL9, TRIM52, ENSG00000248275, AL035696.1, LINC03066, IRF4, AL033381.3, FOXQ1, ENSG00000280916, ENSG00000280423, MYLK4, NQO2, ENSG00000229282, TGILR, FAM217A,
TEX56P, ENSG00000270695, AL359643.2, ENSG00000218574, NRN1, F13A1, LOC105374901, ENSG00000287497, ENSG00000288860, ENSG00000238221, ENSG00000219993, ENSG00000219294, TFAP2A-AS2, LOC100422564, ENSG00000237685, ENSG00000290062, AL357518.1, LOC124900221, ADTRP, AL022724.2, SUMO2P12, AL353152.1, LINC01108, RNU6-793P, ENSG00000216364,
RNU6-1114P, RBM24, ENSG00000287559, ENSG00000288812, CAP2, NHLRC1, DDX18P3, AL022726.1, AL512380.1, PRL, NRSN1, AL133268.2, ENSG00000217805, SCGN, ENSG00000290217, H1-1, H3C3, ENSG00000216331, BTN3A2, ZNF322, ZNF204P, GPR89P, H2BC16P, H3C11, H3C12,
RNU7-26P, RPLP2P1, ENSG00000217539, NKAPL, ZSCAN26, ENSG00000276302, ENSG00000231162, ENSG00000286819, Z98745.2, SCAND3, SCAND3-AS1, ENSG00000225173, HCG15, OR2J3, ENSG00000229281, HLA-F-AS1, ENSG00000227758, ENSG00000273340, ENSG00000232757, RNF39, TRIM39-RPP21, AL662873.1, MDC1-AS1, LINC00243, RN7SKP186,
C6orf15, POU5F1, AL662844.3, LST1, AIF1, MIR6832, SLC44A4, EHMT2-AS1, ENSG00000244255, HLA-DRB1, HLA-DQB1-AS1, TAP2, ENSG00000250264, HLA-DPA1, ENSG00000237398, ENSG00000230313, HCG25, ENSG00000289975, ZBTB22, GRM4, SPDEF, DEF6, FANCE, MIR7111, TEAD3,
LINC03135, MIR3925, PI16, RNF8, MOCS1, TUBBP9, ENSG00000237947, TREML2, TREM1, MRPS10, ATP6V0CP3, MRPL2, KLC4, DNPH1, RSPH9, LOC105375070, LINC01512, MIR4647, SPATS1, ENSG00000237530, NUDT19P4, ENSG00000271857, CLIC5, ENPP4, AL035701.1,
PLA2G7, ADGRF4, OPN5, ENSG00000289276, LOC730101, GSTA4, RN7SK, LOC128092246, KILH, ENSG00000216347, RNU6-626P, KHDRBS2, AL135905.1, LOC128125822, ADGRB3, ENSG00000230910, LOC127898563, B3GAT2, RNU6-411P, LOC100132834, ENSG00000279289, MIR30A, ENSG00000251360, KHDC1-AS1, ENSG00000243501,
LOC105377862, HTR1B, ENSG00000231533, LCA5, AL391840.3, ENSG00000261970, AL359715.1, ENSG00000279022, AL122017.1, TENT5A, LOC124900219, ENSG00000219702, LAP3P1, LINC02535, ENSG00000214460, ENSG00000111850, GJB7, ENSG00000234426, SRSF12, PM20D2, PM20D2-AS1, GABRR2, UBE2J1, RRAGD, CASP8AP2,
ENSG00000287789, AL391336.1, RNU4-70P, FAXC, TSTD3P, CCNC, ENSG00000216378, SIM1, GRIK2, LIN28B, POPDC1, POPDC1-AS1, PREP, PDSS2, ENSG00000227072, ENSG00000230290, SLC22A16, ENSG00000217041, FYN, Z99289.3, LAMA4, ENSG00000289198, FRK, ENSG00000234117, CALHM4,
ENSG00000219703, SLC35F1, ENSG00000220139, TBC1D32, ENSG00000285691, NCOA7-AS1, RNA5SP217, C6orf58, AL583803.1, ENSG00000290067, MOXD1, VNN1, VNN2, SNORA33, SNORD100, EYA4, ENSG00000238059, SLC2A12, ENSG00000220378, Z84486.1, LINC03002, ENSG00000218772, ENSG00000236703, AL023693.1, MAP7-AS1,
ENSG00000218499, MIR3145, ENSG00000287820, AL355337.1, ENSG00000276680, HYMAI, LOC100131041, FBXO30, EPM2A-DT, SHPRH, GRM1, ENSG00000187103, ENSG00000216811, STXBP5, AL031056.2, TAB2-AS1, ENSG00000219553, RAET1E, ENSG00000285991, ULBP3, PPP1R14C, ENSG00000226193, SYNE1, IPCEF1, AL357075.3,
AL596202.1, ENSG00000220347, LOC115308161, ENSG00000288910, MIR3918, LOC124901457, PACRG-AS2, DKFZp451B082, AL450345.1, C6orf118, RNU6-730P, LINC00602, AL627443.3, AL627443.1, LOC124901524, LOC101929297, ENSG00000280057, MIR3939, AL121935.1, GPR31, AL353747.2, ENSG00000289838, ENSG00000146521, AL009178.3, AL109924.4,
LINC00574, AL603783.1, FAM157D, FAM20C, ENSG00000249852, LOC105375118, PRKAR1B-AS2, AC073957.1, AC093734.1, TMEM184A, ENSG00000230444, AC074389.3, MIR4655, ENSG00000230914, ENSG00000271163, CHST12, MIR4648, LOC107986760, ENSG00000288792, CARD11-AS1, SDK1-AS1, ENSG00000287541, ENSG00000288620, RNF216, GRID2IP,
ALG1L5P, ENSG00000233108, NXPH1, THSD7A, TMEM106B, AGMO, LOC105375166, LOC105375168, LOC100131425, MIR1302-6, AC003986.2, TMEM196, AC004543.1, SP8, ASS1P11, DNAH11, HYCC1, RNU7-143P, ENSG00000234800, MIR148A, AC010719.1, ENSG00000288962, LINC02981, LINC02860, ENSG00000276771,
ENSG00000274396, ENSG00000274864, ENSG00000277694, HOXA7, MIR196B, HOXA11-AS, HOXA13, ENSG00000243766, ENSG00000276609, ENSG00000277469, ENSG00000278708, EVX1, EVX1-AS, ENSG00000236569, CCDC86P1, AC005013.1, TRIL, CPVL, PRR15, ENSG00000223813, AC006027.1, ITPRID1, MIR550A2, MIR550B2, ENSG00000224946,
TBX20, ENSG00000289335, LINC03013, ENSG00000270889, AC083864.1, AC006960.2, AOAH, SFRP4, EPDR1, TRGC2, TRGJP2, TRGC1, TRGJP1, AC006033.2, TRGV2, AC004837.2, ENSG00000289269, SUGCT-AS1, HECW1-IT1, LOC124901619, URGCP, URGCP-MRPS24, LINC00957, ENSG00000285596, ENSG00000290758,
GCK, ENSG00000279853, SYSRN, ENSG00000224547, LINC01447, COBL, LOC124900240, VSTM2A, ENSG00000218586, LANCL2, ZNF713, ENSG00000249773, MRPS17, PHKG1, ENSG00000233028, MIR3147HG, ENSG00000280225, ENSG00000227910, ENSG00000287588, ZNF727, ENSG00000285544, ENSG00000224458, ZNF680, EEF1DP4, AC073349.5,
ZNF273, AC073210.3, ENSG00000239985, CCT6A3P, SNORA22C, CCT6P3, ENSG00000289108, ENSG00000282381, ZNF92, VPS37D, ELN, GTF2IRD1, AC211433.2, GTF2IRD2, ENSG00000275121, GTF2IP1, ENSG00000230882, ENSG00000233980, PCLO, SEMA3E, ELAPOR2, RUNDC3B, DPY19L2P4, STEAP1, AC002458.1,
AC079760.1, ENSG00000278959, ENSG00000236861, CASD1, ENSG00000219807, DYNC1I1, ENSG00000275834, RPL7AP40, ENSG00000226046, BHLHA15, ENSG00000223402, AC004893.3, CYP3A51P, CYP3A7, CYP3A7-CYP3A51P, AZGP1P1, ZKSCAN1, TRAPPC14, GAL3ST4, STAG3, GPC2, ENSG00000225807, PCOLCE, TFR2, GIGYF1,
EPHB4, UFSP1, MUC3A, MUC17, RN7SKP54, MOGAT3, RPSAP46, COL26A1, ENSG00000280404, ENSG00000279724, ENSG00000279482, SLC26A5, LHFPL3-AS1, ENSG00000290116, RNA5SP236, NRCAM, RPL3P8, MTND5P8, SAMTOR, LOC107986837, ENSG00000276100, ST7-AS2, CTTNBP2, ANKRD7, RNA5SP241,
IQUB, TMEM229A, LINC03043, LRRC4, ENSG00000292309, MIR129-1, LOC100418961, RNU6-177P, OPN1SW, FLNC, ATP6V1F, FLNC-AS1, KCP, ENSG00000241102, ENSG00000230626, TSPAN33, RNY1P11, STRIP2, MIR96, MIR183, CPA1, CEP41, ENSG00000286214, AC008264.2, PLXNA4,
MIR3654, AC083862.2, STRA8, ENSG00000290805, ENSG00000271414, RPL15P11, AC015987.1, CREB3L2-AS1, TMEM213, RNU6-1272P, DENND2A, ENSG00000285904, ADCK2, TMEM178B, TAS2R3, OR9A1P, ENSG00000244292, ENSG00000290670, OR9A4, CLEC5A, ENSG00000239944, TRBV6-7, PRSS3P1, EPHB6, ENSG00000239293,
EPHA1-AS1, TAS2R62P, ENSG00000290816, TPK1, RNY4, ENSG00000288997, ZNF767P, ZNF862, AC092681.2, AC092666.1, ZNF775-AS1, GIMAP5, TMEM176A, TMEM176B, CHPF2, AC005486.1, MIR3907, AC006017.1, ACTR3B, ENSG00000289146, AC093726.1, CNPY1, LOC389602, ENSG00000243479, ENSG00000233038,
AC011899.3, AC004863.1, LINC00689, ENSG00000288985, TDRP, LOC401442, CLN8-AS1, AC019257.9, LINC03021, ENSG00000253853, DEFB1, ENSG00000253981, ENSG00000291048, LINC02950, ERI1, PRSS51, MIR1322, TDH-AS1, LINC00681, TUSC3, CCT3P1, ENSG00000253496, FGF20, MTUS1-DT, ENSG00000254054,
MTND4LP26, ENSG00000271654, AC025062.3, NAT2, ENSG00000253335, AC068880.3, ATP6V1B2, LINC03023, XPO7, RN7SL303P, AC100861.2, ENSG00000289461, AC023202.1, AC107373.2, NEFL, AC107373.3, ENSG00000287185, RNA5SP258, AC011726.3, RPLP1P9, ENSG00000253875, SCARA5, AC021678.2, AC025871.2, FZD3,
AC108449.3, LOC105379350, LINC00589, LINC02099, DCTN6, DCTN6-DT, TUBBP1, ENSG00000253569, LNCMB2, LINC01605, ENSG00000280064, AP006545.2, RNU6-323P, LINC03042, ENSG00000289104, AC016813.1, AC067817.1, AC067817.2, HTRA4, AC108863.2, AC104393.1, NKX6-3, ENSG00000289921, ENSG00000254131, RNF170,
HOOK3, HGSNAT, ENSG00000254348, ENSG00000254065, RNA5SP531, AC013701.2, LOC100422267, SNTG1, AC064807.2, ST18-AS3, ENSG00000254687, OPRK1, MRPL15, ENSG00000270980, PENK, LINC00968, LOC105375851, LINC01606, RNU6-596P, LOC101929488, ENSG00000253821, AC104051.1, FAM110B, AC105150.1, TOX-DT,
TOX, AC068389.1, CHD7, AC113143.3, ENSG00000255397, AC091173.1, ENSG00000254119, NKAIN3, ENSG00000285971, RPL31P41, CRH, C8orf44, MCMDC2, ENSG00000245910, CPA6, C8orf34, C8orf34-AS1, ENSG00000253173, ENSG00000213003, MSC, RPS20P20, LOC101926908, TERF1, RDH10-AS1, LOC105375903,
LINC01111, ZFHX4, AC009686.1, LOC124900264, RN7SL107P, FABP5, ENSG00000254027, ENSG00000290914, RALYL, LINC02849, ATP6V0D2, AC090572.3, ENSG00000253778, COX6B1P6, CALB1, RNA5SP273, NECAB1, ENSG00000253118, CDH17, FSBP, TSPYL5, RPS2P33, MATN2, RPL30, ENSG00000288752,
AP003467.1, ENSG00000254112, RPL19P14, ENSG00000229625, ENSG00000235683, AC018442.2, ENSG00000253912, FBXO43, RPS20P23, RN7SL563P, AP001208.1, GRHL2, GRHL2-DT, ENSG00000289048, AP000426.1, ENSG00000253382, ENSG00000266289, RIMS2, ENSG00000253477, DCSTAMP, SLC16A14P1, AP000428.2, AC087620.1, LOC101060000, PKHD1L1,
ENSG00000248050, LINC01609, CSMD3, AC055788.1, LOC124902005, LOC105375713, LOC392266, AC090193.1, ENSG00000250727, RNU6-756P, LOC105375747, RNU6-869P, AC018714.2, MIR1205, DPPA3P7, LOC101927822, AC105180.2, ENSG00000278454, KHDRBS3, AC040914.1, LINC02055, AC079015.1, COL22A1, ENSG00000289741, AC107375.1,
SLC45A4-AS1, ENSG00000254197, AC011676.4, ENSG00000289263, ENSG00000271959, AC104417.2, MIR4472-1, ENSG00000232722, ARC, ENSG00000289411, SLURP1, LYPD2, SLURP2, LYNX1-SLURP2, ENSG00000283686, LY6S-AS1, AC067930.3, NAPRT, AC067930.1, ENSG00000279605, TIGD5, AC105219.2, NRBP2, AC109322.2, MIR6846,
MROH1, MIR6849, MIR1234, MIR6893, ENSG00000255085, ENSG00000290885, ENSG00000255530, ENSG00000231808, AL158832.2, AL158832.1, RNU6-1327P, DMRT3, ENSG00000224092, RN7SL592P, VLDLR, VLDLR-AS1, ENSG00000228322, SLC1A1, RPS5P6, KLF4P1, ENSG00000220937, RANBP6, RN7SL25P, PTPRD-AS1, AL161449.2,
ENSG00000288876, CER1, RNU6-246P, LINC03041, RN7SKP258, MIR491, IFNB1, IFNA2, AL353732.1, IFNA8, MIR31, DMRTA1, AL445623.1, LOC101929563, NOP56P2, AL451137.2, MIR873, LINGO2, HSPA8P17, ENSG00000231991, AL356489.4, UBE2R2-AS1, MYORG, SPMIP6, CNTFR,
ENSG00000288583, CCL21, DNAJB5, DNAJB5-DT, ENSG00000235619, CIMIP2B, CD72, OR2S2, GRHPR, ENSG00000236156, AL513165.1, FRMPD1, SHB, ENSG00000234680, ENSG00000229273, GLIDR, ENSG00000283246, ADGRF5P1, FAM74A3, ENSG00000276386, LINC01506, CFAP95, CFAP95-DT, KLF9, GDA,
ENSG00000231137, PRUNE2, GNA14, CEP78, ENSG00000289440, PSAT1, MTND2P8, AL162726.1, RNU4-29P, RNU4-15P, IDNK, GKAP1, LOC124900638, GOLM1, AL161447.2, ENSG00000288903, LOC105376127, ENSG00000287750, S1PR3, ENSG00000231799, AL355607.1, AL158071.4, ROR2, ECM2, ANKRD19P,
LOC101929748, ENSG00000288271, ZNF484, ALOX15P2, FGD3, CARD19, MIR548AU, PCAT7, AL807757.2, MIR23B, MIR3074, MIR27B, MIR24-1, AL354861.2, EIF4BP3, ENSG00000238251, SLC71A3P, CCDC180, AL354726.1, ENSG00000229338, COL15A1, ENSG00000270412, LOC105376174, SEC61B, ALG2,
GRIN3A, LOC100421294, OR13C1P, ENSG00000290765, ENSG00000234323, ENSG00000226825, RPS15AP27, LOC100288416, C9orf152, TXNDC8, SVEP1, MUSK, LOC105376219, RNU6-1013P, ENSG00000259953, ZNF883, ENSG00000291094, FAM225B, RNF183, ZNF618, KIF12, MIR455, TNFSF8, TRIM32, ASTN2,
BRINP1, RN7SL187P, AL359636.1, AL359636.2, AL162724.1, RNU4-82P, PBX3, AL356309.2, LMX1B, LMX1B-DT, ENSG00000288995, ZBTB34, ANGPTL2, STXBP1, AK1, ST6GALNAC4, PIP5KL1, MIR3154, AL356481.3, PHYHD1, DOLPP1, AL592211.2, ENSG00000224307, ENSG00000236146, ENSG00000226355,
AL353803.4, LOC105376292, PRRX2, PRRX2-AS1, ENSG00000224988, AIF1L, ENSG00000289000, PRRC2B, NTNG2, BARHL1, AK8, SPACA9, GBGT1, ENSG00000285245, SARDH, LINC02247, AL669970.3, ENSG00000204011, LOC124902301, FCN1, LINC01502, KCNT1, LHX3, DKFZP434A062, MIR4673,
SNORA17A, ENSG00000281808, TMEM141, ENSG00000272896, MAMDC4, ENSG00000213590, AL807752.5, LCN12, ABCA2, ENTPD2, AL807752.2, UAP1L1, RNF224, SLC34A3, BX255925.4, NSMF, ENSG00000290585, MT-CO1, MT-TW, MT-TA, MT-TN, MT-TC, MT-TY, MT-TT, MT-TP,
PLCXD1, CSF2RA, MIR3690, P2RY8, XG, LINC03070, ENSG00000285679, ANOS1, ENSG00000282306, ENSG00000282501, GOT2P7, ENSG00000282840, TLR8, LOC105373133, EGFL6, PIR, GRPR, MAGEB17, MIR4768, LOC101928389, ADGRG2, BCLAF3, MAP7D2, ENSG00000201592, ENSG00000201882,
ENSG00000275681, PDK3, ENSG00000228933, MAGEB3, H2AL3, SYTL5, RNU7-7P, LINC01281, LINC01283, ENSG00000288856, MKRN4P, ENSG00000226641, RN7SL144P, EFHC2, MIR222, ENSG00000277541, ZNF630, AC244636.3, RNU4-52P, ENSG00000279422, CCDC22, ENSG00000230216, MIR532, MIR188, AL158055.1,
AC233976.1, GSPT2, ENSG00000276897, LOC107985640, ENSG00000231593, ENSG00000197185, LOC100420089, XAGE3, FAM120C, LOC101060042, USP51, ENSG00000288739, RRAGB, LOC128031833, ENSG00000228158, ENSG00000231809, AL034397.2, MIR223, VSIG4, RNU6-394P, DGAT2L6, DLG3-AS1, SNX12, LOC107985688, GJB1,
ITGB1BP2, INGX, NHSL2, ERCC6L, PHKA1, CHIC1, MAP2K4P1, XIST, ENSG00000278039, JPX, ENSG00000274430, ENSG00000276784, AARSD1P1, Z83843.1, MIR374A, MIR545, ENSG00000277922, NEXMIF, CYSLTR1, RPS6KA6, APOOL, ENSG00000270446, RPS29P28, ARMCX4, AC234775.4,
ARMCX2, TCEAL8, TCEAL4, TCEAL1, MORC4, RBM41, DNAAF6, NUP62CL, FRMPD3, PRPS1, LOC101928335, GAPDHP77, RPS5P7, RNU6-648P, DANT2, RNU1-67P, AC004000.1, SEPTIN6, ENSG00000279601, RHOXF1-AS1, AC002377.1, ENSG00000237331, RNU6-122P, SH2D1A, OCRL,
ENSG00000235189, ELF4, RAB33A, RBMX2, ENSG00000232787, FRMD7, RNU6-98P, GPC3, PLAC1, SMIM10L2A, FHL1, MAP7D3, AL031073.2, SLITRK4, ENSG00000241489, ENSG00000231694, CD99L2, KRT8P8, NSDHL, CETN2, ENSG00000063587, ENSG00000260081, CCNQ, SLC6A8, RENBP,
HCFC1-AS1, MIR3202-1, MIR3202-2, EMD, SNORA70, PLXNA3, UBL4A, GAB3, F8, H2AB1, F8A1, PRKY, ENSG00000236690, TSPY25P, ENSG00000286009, UTY, KDM5D, KDM5D-DT, EIF1AY, TTTY10

Transcription factor: RELA (RELA proto-oncogene, NF-kB subunit)
